ganglion
Drosophila melanogaster, FlyEnrichr library Anatomy GeneRIF Predicted zscore

Set type: genes predicted for the term from their co-expression with genes already linked to it

Genes (11):
drl, Egfr, klu, Inx2, Delta, gukh, shg, noc, esg, ed, dlp
